# GO0000184 nuclear transcribed mrna catabolic process nonsense mediated decay

Organism: Mus musculus
Source: miEAA, miRWalk GO mature

microRNAs (7):
- mmu-miR-758-3p
- mmu-miR-15a-5p
- mmu-miR-324-3p
- mmu-miR-7b-5p
- mmu-miR-362-5p
- mmu-let-7b-5p
- mmu-miR-340-5p
